Relations of Homo sapiens WDR59 in curated interaction databases, through Pathway Commons

WDR59 interacts with ANKRD13A (BioGRID) [PMID 33961781]; ANO1 (BioGRID) [PMID 33961781]; ARHGEF11 (IntAct/BioGRID) [PMID 32203420]; AVIL (IntAct/BioGRID) [PMID 28514442, 33961781]; BLOC1S5-TXNDC5 (BioGRID) [PMID 33961781]; BRMS1 (BioGRID) [PMID 33961781]; CASTOR1 (IntAct/BioGRID) [PMID 26186194, 26972053, 28514442, 33961781]; CASTOR2 (IntAct/BioGRID) [PMID 26972053]; CCT2 (BioGRID) [PMID 33961781]; CCT7 (BioGRID) [PMID 33961781]; CHM (IntAct) [PMID 19615732]; CLEC11A (BioGRID) [PMID 33961781]; CLEC16A (BioGRID) [PMID 36538041]; CREB1 (BioGRID) [PMID 33961781]; CRNN (IntAct/BioGRID) [PMID 28514442, 33961781]; CRYL1 (IntAct/BioGRID) [PMID 28514442, 33961781]; CTAG1A (BioGRID) [PMID 33961781]; CTAG1B (BioGRID) [PMID 33961781]; D2HGDH (BioGRID) [PMID 33961781]; DEPDC5 (BioGRID) [PMID 28199306]; DHDH (BioGRID) [PMID 33961781]; DNAJA2 (BioGRID) [PMID 33961781]; DOCK5 (IntAct/BioGRID) [PMID 28514442, 33961781]; DSCAM (IntAct) [PMID 35914814]; DUSP14 (BioGRID) [PMID 33961781].
WDR59 interacts with ECT2 (BioGRID) [PMID 31586073]; EGLN3 (IntAct/BioGRID) [PMID 26972000]; EP300 (BioGRID) [PMID 21988832]; EPB41L2 (IntAct/BioGRID) [PMID 28514442, 33961781]; FAF1 (BioGRID) [PMID 26389662, 28443643]; FAM167A (BioGRID) [PMID 33961781]; FBXW5 (BioGRID) [PMID 33961781]; FLNA (BioGRID) [PMID 37689310]; FXR2 (IntAct/BioGRID) [PMID 21653829]; GLUL (BioGRID) [PMID 33961781]; GRB10 (IntAct/BioGRID) [PMID 28514442, 33961781]; GUSBP5 (BioGRID) [PMID 33961781]; HDAC3 (BioGRID) [PMID 33961781]; HDLBP (IntAct/BioGRID) [PMID 28514442, 33961781]; HERC2 (IntAct/BioGRID) [PMID 25476789, 29426014]; HSD17B7P2 (BioGRID) [PMID 33961781]; HSF1 (BioGRID) [PMID 33961781]; INF2 (BioGRID) [PMID 33961781]; INS (BioGRID) [PMID 32457219]; IQCN (IntAct/BioGRID) [PMID 28514442, 33961781]; ITFG2 (BioGRID) [PMID 28199306]; KICS2 (BioGRID) [PMID 28199306]; KIF14 (BioGRID) [PMID 31586073]; KPTN (BioGRID) [PMID 28199306]; LAMP1 (IntAct/BioGRID) [PMID 28199306, 28199315].
WDR59 interacts with LAMP2 (IntAct/BioGRID) [PMID 28199315, 34079125]; LAMTOR1 (BioGRID) [PMID 34079125]; LOXL4 (BioGRID) [PMID 33961781]; MAP2K2 (BioGRID) [PMID 33961781]; MIOS (IntAct/BioGRID) [PMID 26972053, 28199306, 28199315, 37689310]; MYC (BioGRID) [PMID 29467282]; NCOR2 (BioGRID) [PMID 33961781]; NPAS1 (BioGRID) [PMID 33961781]; NPRL2 (IntAct/BioGRID) [PMID 23723238, 28199306, 28199315]; NPRL3 (IntAct/BioGRID) [PMID 25263562, 28199306, 28199315]; NRF1 (IntAct/BioGRID) [PMID 28514442, 33961781]; NTRK1 (BioGRID) [PMID 25921289]; NUP54 (IntAct/BioGRID) [PMID 28514442, 33961781]; OLFM4 (BioGRID) [PMID 26186194]; PAEP (BioGRID) [PMID 33961781]; PITHD1 (IntAct/BioGRID) [PMID 28514442, 33961781]; PLEKHG7 (BioGRID) [PMID 33961781]; PLEKHM1 (IntAct/BioGRID) [PMID 33452816]; PREX1 (BioGRID) [PMID 37689310]; PTH2R (BioGRID) [PMID 33961781]; PUDP (BioGRID) [PMID 33961781]; RAB7A (BioGRID) [PMID 34432599]; RAB9A (BioGRID) [PMID 34079125]; RAE1 (BioGRID) [PMID 19615732]; RANGRF (IntAct/BioGRID) [PMID 28514442, 33961781].
WDR59 interacts with RBBP5 (BioGRID) [PMID 33961781]; RIGI (BioGRID) [PMID 32513696]; SEC13 (IntAct/BioGRID) [PMID 25263562, 26186194, 28199306, 28199315, 28514442, 33961781 and 1 more]; SEC22B (BioGRID) [PMID 33961781]; SEH1L (IntAct/BioGRID) [PMID 26496610, 28199306, 28199315]; SESN1 (IntAct) [PMID 25263562]; SESN2 (IntAct/BioGRID) [PMID 25263562, 26972053, 28199315]; SESN3 (IntAct/BioGRID) [PMID 25263562]; SF3B3 (BioGRID) [PMID 33961781]; SFN (IntAct) [PMID 36931259]; SIN3A (BioGRID) [PMID 33961781]; SKP2 (IntAct/BioGRID) [PMID 28514442, 33961781]; SOHLH1 (BioGRID) [PMID 33961781]; SULT1C4 (BioGRID) [PMID 33961781]; SZT2 (IntAct/BioGRID) [PMID 28199306, 28199315]; TBL1X (IntAct/BioGRID) [PMID 28514442, 33961781]; TBL1XR1 (BioGRID) [PMID 33961781]; TCP1 (BioGRID) [PMID 37689310]; THTPA (BioGRID) [PMID 26186194, 33961781]; TIPARP (BioGRID) [PMID 35439318]; TOP3B (BioGRID) [PMID 35748872]; TRMT61A (BioGRID) [PMID 33961781]; TRMU (BioGRID) [PMID 33961781]; TSPYL6 (IntAct/BioGRID) [PMID 28514442, 33961781]; TUBA1A (BioGRID) [PMID 33961781].
WDR59 interacts with TXNDC5 (IntAct/BioGRID) [PMID 26186194, 28514442]; UEVLD (IntAct/BioGRID) [PMID 28514442, 33961781]; UPP1 (BioGRID) [PMID 33961781]; VIM (BioGRID) [PMID 34133714]; WDR24 (IntAct/BioGRID) [PMID 23723238, 25263562, 28199306, 28199315]; WDR5 (BioGRID) [PMID 17041588]; YWHAE (IntAct) [PMID 36931259]; ZNG1A (BioGRID) [PMID 33961781].
WDR59 is in a complex with DEPDC5 (CORUM) [PMID 23723238]; MIOS (IntAct/CORUM) [PMID 14681455, 23723238, 28199315]; NPRL2 (CORUM) [PMID 23723238, 28199315]; NPRL3 (CORUM) [PMID 23723238, 28199315]; SEC13 (IntAct/CORUM) [PMID 14681455, 23723238, 28199315]; SEH1L (IntAct/CORUM) [PMID 14681455, 23723238, 28199315]; SZT2 (CORUM) [PMID 28199315]; WDR24 (IntAct/CORUM) [PMID 14681455, 23723238, 28199315].